# positive regulation of protein complex assembly

Organism: Homo sapiens
Source: miEAA, miRPathDB GO Biological process mature

microRNAs (33):
hsa-miR-337-5p hsa-miR-133b hsa-miR-223-3p hsa-miR-146a-5p hsa-miR-133a-5p hsa-miR-5572 hsa-miR-23b-3p hsa-miR-34a-5p hsa-miR-4260 hsa-miR-221-3p hsa-miR-200c-3p hsa-miR-663a hsa-miR-21-5p hsa-miR-203a-3p hsa-miR-181b-5p hsa-miR-18a-5p hsa-miR-29b-3p hsa-miR-92a-3p hsa-miR-448 hsa-miR-196b-5p hsa-miR-200b-3p hsa-miR-1-5p hsa-miR-25-3p hsa-miR-9-5p hsa-miR-664a-3p
hsa-miR-361-5p hsa-miR-429 hsa-miR-222-3p hsa-miR-106a-5p hsa-miR-27a-3p hsa-miR-376c-3p hsa-miR-138-5p hsa-miR-487a-3p
